Organism: Homo sapiens
Source: HGNC gene groups

Members (11):
CT45A1, CT45A10, CT45A11P, CT45A2, CT45A3, CT45A5, CT45A6, CT45A7, CT45A8, CT45A9, CT45B1P

Gene group: CT antigen family 45 (CT45)
Identifier: HGNC group 1849
